# Abnormal Peripheral Nervous System Regeneration MP:0004220

Organism: Mus musculus
Source: Enrichr library MGI Mammalian Phenotype Level 4 2024
Set type: genes associated with a phenotype
Resource: http://www.informatics.jax.org/

Genes (10):
- Folh1 (folate hydrolase 1)
- Large1 (LARGE xylosyl- and glucuronyltransferase 1)
- Ngfr (nerve growth factor receptor (TNFR superfamily, member 16))
- Nos1 (nitric oxide synthase 1, neuronal)
- Nos2 (nitric oxide synthase 2, inducible)
- Ntrk2 (neurotrophic tyrosine kinase, receptor, type 2)
- Ptprf (protein tyrosine phosphatase receptor type F)
- Rhoq (ras homolog family member Q)
- Cd36 (CD36 molecule)
- Scyl1 (SCY1-like 1 (S. cerevisiae))
